Organism: Escherichia coli K-12
Source: Gene Ontology annotations
Aspect: biological process
Evidence codes: IBA biological aspect of ancestor

Genes annotated directly (2):
- ydgJ (putative oxidoreductase YdgJ): involved in, IBA
- yhhX (putative oxidoreductase YhhX): involved in, IBA

Further genes annotated to more specific terms (10):
entA, entB, entC, entD, entE, entF, entH, fadK, trpD, ybdZ

GO term: antibiotic biosynthetic process
The chemical reactions and pathways resulting in the formation of an antibiotic, a substance produced by or derived from certain fungi, bacteria, and other organisms, that can destroy or inhibit the growth of other microorganisms.
Identifier: GO:0017000
Synonyms: antibiotic anabolism; antibiotic biosynthesis; antibiotic formation; antibiotic synthesis
Parent terms: is a biosynthetic process; is a antibiotic metabolic process
Child terms with annotated genes: phenazine biosynthetic process (1); macrolide biosynthetic process (9)
